response to alcohol
Homo sapiens, miEAA, miRPathDB GO Biological process mature

microRNAs (27):
- hsa-miR-101-3p
- hsa-miR-125a-5p
- hsa-miR-126-3p
- hsa-miR-133b
- hsa-miR-138-5p
- hsa-miR-146a-5p
- hsa-miR-1471
- hsa-miR-155-5p
- hsa-miR-200a-3p
- hsa-miR-206
- hsa-miR-21-5p
- hsa-miR-212-3p
- hsa-miR-218-5p
- hsa-miR-221-3p
- hsa-miR-223-3p
- hsa-miR-27a-3p
- hsa-miR-29a-3p
- hsa-miR-29b-3p
- hsa-miR-29c-3p
- hsa-miR-34a-5p
- hsa-miR-3690
- hsa-miR-422a
- hsa-miR-494-3p
- hsa-miR-495-3p
- hsa-miR-92a-1-5p
- hsa-miR-92a-3p
- hsa-miR-96-5p
